Organism: Homo sapiens
Source: Harmonizome
Chemical-gene interactions curated from literature

protoporphyrinogen: CPOX, TGFB1
  A porphyrinogen that has formula C34H40N4O4. (Chemical Entities of Biological Interest Ontology, CHEBI_15435)
Pteroylpolyglutamic Acids: TYMS
trimethyl phosphate: TP53
  A trialkyl phosphate that is the trimethyl ester of phosphoric acid. (Chemical Entities of Biological Interest Ontology, CHEBI_46324)
tris(1,10-phenanthroline)chromium(III) chloride: CASP3, MT3
Uridine Diphosphate Glucuronic Acid: B3GAT3, GALE, UGT1A1, UGT2B7, UXS1
di-n-butyl-2,2-dichlorovinyl phosphate: ACHE, PNPLA6
2-deoxyribose 1-phosphate: TYMP
alpha-Chlorohydrin: GAPDH
tri-(2-chloroisopropyl)phosphate: NR1I2, TP53
ritalinic acid: CES1
  A monocarboxylic acid that is phenylacetic acid substituted by a piperidin-2-yl group at position 2. It is a metabolite of the drug methylphenidate. (Chemical Entities of Biological Interest Ontology, CHEBI_83481)
diphosphoric acid: AHR
  An acyclic phosphorus acid anhydride obtained by condensation of two molecules of phosphoric acid. (Chemical Entities of Biological Interest Ontology, CHEBI_29888)
protolichesterinic acid: BAX, BCL2, CASP3, HSPA1A, NOS2, TNFSF10
dibromoacetic acid: ESR1, FAS
1-((5-(1-aminoethyl)-2-(8-methoxy-2-(triflurormethyl)-5-quinolinyl)-4-oxazolyl) carbonyl)-4-((cyclopropylcarbonyl)amino)proline ethyl ester: PDE4B, PDE4D
geranyl diphosphate: HMGCR
  The diphosphate of the polyprenol compound geraniol. (Chemical Entities of Biological Interest Ontology, CHEBI_17211)
1-amino-4-hydroxyanthraquinone: ESR1
perfluorobutyric acid: PPARA, PPARG
  A monocarboxylic acid that is perfluorinated butyric acid. (Chemical Entities of Biological Interest Ontology, CHEBI_39426)
1-(5-chloro-1-((2,4-dimethoxyphenyl)sulfonyl)-3-(2-methoxyphenyl)-2-oxo-2,3-dihydro-1H-indol-3-yl)-4-hydroxy-N,N-dimethyl-2-pyrrolidinecarboxamide: AVPR1B, CFTR
methyl(acetoxymethyl)nitrosamine: CXCL8, MAP2K1, MAPK1, MAPK14, MAPK3, MAPK8
1-amino-2,4-dibromoanthraquinone: ESR1, HRAS
  An anthraquinone that has formula C14H7Br2NO2. (Chemical Entities of Biological Interest Ontology, CHEBI_82304)
3,4-dihydroxyphenylpropionic acid: TYR
Malonyl Coenzyme A: MLYCD, PPARA
Myristic Acid: ALB, CYP4Z1, PPARA
  A straight-chain, fourteen-carbon, long-chain saturated fatty acid mostly found in milk fat. (Chemical Entities of Biological Interest Ontology, CHEBI_28875)
4,5-Dihydro-1-(3-(trifluoromethyl)phenyl)-1H-pyrazol-3-amine: ALOX12, ALOX5, LHB
ethyl protocatechuate: GATA3, KLF2, SP7, TAFAZZIN
kaempferol-7-methyl ether: HMOX1, MAPK1, MAPK3
11,17-dihydroxy-6-methyl-17-(1-propynyl)androsta-1,4,6-triene-3-one: NR3C1
perfluoroundecanoic acid: PPARG, THRA
  A fluoroalkanoic acid that is perfluorinated undecanoic acid. (Chemical Entities of Biological Interest Ontology, CHEBI_83493)
N-methyl-4-aminophenol: FMO1
benzyloxycarbonyl-alanyl-glutamyl-valyl-aspartic acid fluoromethyl ketone: CASP10

Collection: CTD Gene-Chemical Interactions
